Gene list: 15572690-SuppTable3
Species: Mus musculus
Database: Enrichr library GeneSigDB
Study: PMID:15572690
Set type: gene signatures transcribed from tables of published papers
Resource: https://pubmed.ncbi.nlm.nih.gov/22110038/

Genes (65):
Arhgap1, AC124134.1, Micos13, Rpap1, Atp5mj, Fam117a, Hinfp, Pdcd4, Api5, AC159277.2, CT010467.3, Derl2, Rps7, Cdkn1a, Laptm4b, Haus5, RP24-417N21.2, Rps5, Flii, Psmc3, Slk, Hnrnpm, Ero1b, Jak1, Caprin1,
Fbxo3, Kmt5c, Ciao1, Pcyox1, Rab11b, Sbno1, AC158913.1, Ascc1, SNORD35, Cdan1, Ptpn9, Srrt, Rab11a, Antkmt, Rpl8, RP24-188M1.3, Pls3, Rhoc, Pdcd7, Ubxn4, Pex2, Crnkl1, Csnk2a1, Mt3, Mob1a,
Nudt1, Rgs19, H13, Apip, Dpm3, Qng1, Smc4, Tcp11, Wdtc1, Gosr2, Polr2a, Apbb1ip, Srp14, Gdi2, Dnajb11
